Gene set: Leukoencephalopathy with vanishing white matter
Species: Homo sapiens
Database: Enrichr library Rare Diseases GeneRIF Gene Lists
Set type: genes associated with a disease
Resource: https://www.ncbi.nlm.nih.gov/gene/about-generif

Genes (100):
- AARS2 (alanyl-tRNA synthetase 2, mitochondrial)
- ABCD1 (ATP binding cassette subfamily D member 1)
- ABCD2 (ATP binding cassette subfamily D member 2)
- ABCD3 (ATP binding cassette subfamily D member 3)
- ABCD4 (ATP binding cassette subfamily D member 4)
- ADIPOQ (adiponectin, C1Q and collagen domain containing)
- ADORA2A (adenosine A2a receptor)
- AMACR (alpha-methylacyl-CoA racemase)
- APOE (apolipoprotein E)
- APP (amyloid beta precursor protein)
- AQP4 (aquaporin 4)
- ARSA (arylsulfatase A)
- ASPA (aspartoacylase)
- ATP1B1 (ATPase Na+/K+ transporting subunit beta 1)
- BDNF (brain derived neurotrophic factor)
- BSG (basigin (Ok blood group))
- CASP3 (caspase 3)
- CD274 (CD274 molecule)
- CERS6 (ceramide synthase 6)
- CLCN2 (chloride voltage-gated channel 2)
- COL4A1 (collagen type IV alpha 1 chain)
- CRP (C-reactive protein)
- CSF1R (colony stimulating factor 1 receptor)
- CSNK2A1 (casein kinase 2 alpha 1)
- CSPG4 (chondroitin sulfate proteoglycan 4)
- CTC1 (CST telomere replication complex component 1)
- CTSD (cathepsin D)
- CYP2D6 (cytochrome P450 family 2 subfamily D member 6 (gene/pseudogene))
- DARS2 (aspartyl-tRNA synthetase 2, mitochondrial)
- DEAF1 (DEAF1 transcription factor)
- EIF2B2 (eukaryotic translation initiation factor 2B subunit beta)
- EIF2B3 (eukaryotic translation initiation factor 2B subunit gamma)
- EIF2B4 (eukaryotic translation initiation factor 2B subunit delta)
- EIF2B5 (eukaryotic translation initiation factor 2B subunit epsilon)
- ESR2 (estrogen receptor 2)
- FARS2 (phenylalanyl-tRNA synthetase 2, mitochondrial)
- FMR1 (fragile X messenger ribonucleoprotein 1)
- GALC (galactosylceramidase)
- GFAP (glial fibrillary acidic protein)
- GJC2 (gap junction protein gamma 2)
- GLA (galactosidase alpha)
- GRIN2B (glutamate ionotropic receptor NMDA type subunit 2B)
- HEPACAM (hepatic and glial cell adhesion molecule)
- HIKESHI (heat shock protein nuclear import factor hikeshi)
- HLA-DQB1 (major histocompatibility complex, class II, DQ beta 1)
- HTR2A (5-hydroxytryptamine receptor 2A)
- HTRA1 (HtrA serine peptidase 1)
- HYCC1 (hyccin PI4KA lipid kinase complex subunit 1)
- IFNB1 (interferon beta 1)
- IFNG (interferon gamma)
- IL10 (interleukin 10)
- IL17A (interleukin 17A)
- IL1B (interleukin 1 beta)
- IL23A (interleukin 23 subunit alpha)
- IL6 (interleukin 6)
- IL7 (interleukin 7)
- LMNB1 (lamin B1)
- LYRM7 (LYR motif containing 7)
- MAPT (microtubule associated protein tau)
- MCAM (melanoma cell adhesion molecule)
- MIF (macrophage migration inhibitory factor)
- MIR142 (microRNA 142)
- MIR155 (microRNA 155)
- MLC1 (modulator of VRAC current 1)
- MOG (myelin oligodendrocyte glycoprotein)
- MTHFR (methylenetetrahydrofolate reductase)
- NDUFS1 (NADH:ubiquinone oxidoreductase core subunit S1)
- NKX6-2 (NK6 homeobox 2)
- NLRP3 (NLR family pyrin domain containing 3)
- NOTCH3 (notch receptor 3)
- NTN1 (netrin 1)
- PDCD1 (programmed cell death 1)
- PLP1 (proteolipid protein 1)
- POLG (DNA polymerase gamma, catalytic subunit)
- POLR3A (RNA polymerase III subunit A)
- POLR3B (RNA polymerase III subunit B)
- PON1 (paraoxonase 1)
- PPARD (peroxisome proliferator activated receptor delta)
- PSAP (prosaposin)
- RANBP2 (RAN binding protein 2)
- RARS1 (arginyl-tRNA synthetase 1)
- RORC (RAR related orphan receptor C)
- S1PR1 (sphingosine-1-phosphate receptor 1)
- SDHA (succinate dehydrogenase complex flavoprotein subunit A)
- SDHAF1 (succinate dehydrogenase complex assembly factor 1)
- SDHB (succinate dehydrogenase complex iron sulfur subunit B)
- SELL (selectin L)
- SLC16A2 (solute carrier family 16 member 2)
- SLC6A4 (solute carrier family 6 member 4)
- SNCA (synuclein alpha)
- SNORD118 (small nucleolar RNA, C/D box 118)
- SRSF1 (serine and arginine rich splicing factor 1)
- TCF7L2 (transcription factor 7 like 2)
- TGFB1 (transforming growth factor beta 1)
- TNF (tumor necrosis factor)
- TNFSF13B (TNF superfamily member 13b)
- TREX1 (three prime repair exonuclease 1)
- TUBB4A (tubulin beta 4A class IVa)
- VEGFA (vascular endothelial growth factor A)
- VPS11 (VPS11 core subunit of CORVET and HOPS complexes)
